microRNA set: FBN2
Species: Homo sapiens
Database: miEAA, miRTarBase mature

microRNAs (16):
hsa-miR-101-3p hsa-miR-130a-5p hsa-miR-149-5p hsa-miR-218-5p hsa-miR-23a-3p hsa-miR-23b-3p hsa-miR-23c hsa-miR-30d-5p hsa-miR-3148 hsa-miR-335-5p hsa-miR-3613-3p hsa-miR-4668-5p hsa-miR-615-3p hsa-miR-744-5p hsa-miR-9-5p hsa-miR-92b-3p
